microRNA set: LACC1
Species: Homo sapiens
Database: miEAA, NPInter mature

microRNAs (2):
hsa-miR-223-3p hsa-miR-324-3p
